Compound: DOFETILIDE
Species: Homo sapiens
Database: DGIdb

Targets (12):
- AR (androgen receptor): DTC
- C18orf21: PharmGKB
- CALCA (calcitonin related polypeptide alpha): TTD
- CYP1A2 (cytochrome P450 family 1 subfamily A member 2): DTC
- CYP2C19 (cytochrome P450 family 2 subfamily C member 19): DTC
- CYP2C9 (cytochrome P450 family 2 subfamily C member 9): DTC
- CYP2D6 (cytochrome P450 family 2 subfamily D member 6 (gene/pseudogene)): DTC
- CYP3A4 (cytochrome P450 family 3 subfamily A member 4): DTC
- KCNH1 (potassium voltage-gated channel subfamily H member 1): blocker; GuideToPharmacology
- KCNH2 (potassium voltage-gated channel subfamily H member 2): blocker; ChEMBL, GuideToPharmacology, PharmGKB, TEND, TdgClinicalTrial
- KCNJ12 (potassium inwardly rectifying channel subfamily J member 12): TEND, TdgClinicalTrial
- KCNK2 (potassium two pore domain channel subfamily K member 2): TEND, TdgClinicalTrial
